Organism: Drosophila melanogaster
Source: FlyEnrichr library GO Biological Process GeneRIF Predicted zscore
Set type: genes predicted for the term from their co-expression with genes already linked to it

Genes (56):
- Ada2b (transcriptional Adaptor 2b)
- Apc2 (Adenomatous polyposis coli 2)
- Art1 (Arginine methyltransferase 1)
- asf1 (anti-silencing factor 1)
- cact (cactus)
- cal1 (chromosome alignment defect 1)
- cav (caravaggio)
- Cbl (Cbl proto-oncogene)
- Cdk1 (Cyclin-dependent kinase 1)
- Cdk2 (Cyclin-dependent kinase 2)
- chm (chameau)
- CycA (Cyclin A)
- dco (discs overgrown)
- dlp (dally-like)
- dUTPase (Deoxyuridine triphosphatase)
- elgi (early girl)
- fz (frizzled)
- gcl (germ cell-less)
- GILT1 (Gamma-interferon-inducible lysosomal thiol reductase 1)
- gnu (giant nuclei)
- Gos28 (Golgi SNARE, 28 kDa)
- Grip71 (Grip71)
- grp (grapes)
- gus (gustavus)
- Hpf1 (Histone PARylation factor 1)
- icln (icln)
- IKKepsilon (I-kappaB kinase epsilon)
- krz (kurtz)
- lok (loki)
- Mad (Mothers against dpp)
- mad2 (mad2)
- Mcm10 (Minichromosome maintenance 10)
- me31B (maternal expression at 31B)
- MED22 (Mediator complex subunit 22)
- mol (moladietz)
- mtrm (matrimony)
- mts (microtubule star)
- Nedd8 (Nedd8 ubiquitin like modifier)
- Nop60B (Nucleolar protein at 60B)
- nopo (no poles)
- pcs (parcas)
- Pfdn2 (Prefoldin 2)
- pim (pimples)
- r2d2 (r2d2)
- rdx (roadkill)
- rumi (rumi)
- RYBP (Ring and YY1 Binding Protein)
- Sbp2 (SECIS-binding protein 2)
- SkpA (SKP1-related A)
- SmD1 (Small ribonucleoprotein particle protein SmD1)
- SoYb (Sister of Yb)
- ssp2 (short spindle 2)
- Syx13 (Syntaxin 13)
- Tctp (Translationally controlled tumor protein)
- TFAM (mitochondrial transcription factor A)
- UbcE2M (NEDD8-conjugating enzyme UbcE2M)

Gene list: male gonad development (GO:0008584)
